# Myocardial Failure

Organism: Homo sapiens
Source: DisGeNET, all sources
Class: Disease or Syndrome

Score 0.3 or more (110):
- IL6 (interleukin 6)
- ACACA (acetyl-CoA carboxylase alpha)
- ACADS (acyl-CoA dehydrogenase short chain)
- ACLY (ATP citrate lyase)
- ADRA2C (adrenoceptor alpha 2C)
- ADRB1 (adrenoceptor beta 1)
- ADRB3 (adrenoceptor beta 3)
- GRK2 (G protein-coupled receptor kinase 2)
- AGT (angiotensinogen)
- AGTR1 (angiotensin II receptor type 1)
- ALB (albumin)
- APCS (amyloid P component, serum)
- APOC1 (apolipoprotein C1)
- ATP1A3 (ATPase Na+/K+ transporting subunit alpha 3)
- ATP2A1 (ATPase sarcoplasmic/endoplasmic reticulum Ca2+ transporting 1)
- ATP2A2 (ATPase sarcoplasmic/endoplasmic reticulum Ca2+ transporting 2)
- AVP (arginine vasopressin)
- AVPR2 (arginine vasopressin receptor 2)
- CAT (catalase)
- CIDEA (cell death inducing DFFA like effector a)
- CRP (C-reactive protein)
- CS (citrate synthase)
- CSF2 (colony stimulating factor 2)
- CSF3 (colony stimulating factor 3)
- CCN2 (cellular communication network factor 2)
- CYBB (cytochrome b-245 beta chain)
- ACE (angiotensin I converting enzyme)
- CFD (complement factor D)
- EDN1 (endothelin 1)
- EDNRA (endothelin receptor type A)
- EDNRB (endothelin receptor type B)
- EPHX2 (epoxide hydrolase 2)
- FASN (fatty acid synthase)
- GATM (glycine amidinotransferase)
- GCG (glucagon)
- MSTN (myostatin)
- GPX4 (glutathione peroxidase 4)
- CXCL2 (C-X-C motif chemokine ligand 2)
- GSK3B (glycogen synthase kinase 3 beta)
- NRG1 (neuregulin 1)
- HIF1A (hypoxia inducible factor 1 subunit alpha)
- HMOX1 (heme oxygenase 1)
- HSPB1 (heat shock protein family B (small) member 1)
- HTR2B (5-hydroxytryptamine receptor 2B)
- IFNG (interferon gamma)
- IL1B (interleukin 1 beta)
- CXCL8 (C-X-C motif chemokine ligand 8)
- INS (insulin)
- ITGB1 (integrin subunit beta 1)
- NR3C2 (nuclear receptor subfamily 3 group C member 2)
- NFE2L2 (NFE2 like bZIP transcription factor 2)
- NOS2 (nitric oxide synthase 2)
- NOS3 (nitric oxide synthase 3)
- NPPA (natriuretic peptide A)
- NPPB (natriuretic peptide B)
- NPR1 (natriuretic peptide receptor 1)
- OLR1 (oxidized low density lipoprotein receptor 1)
- PEBP1 (phosphatidylethanolamine binding protein 1)
- SERPINE1 (serpin family E member 1)
- PCK1 (phosphoenolpyruvate carboxykinase 1)
- PDGFRA (platelet derived growth factor receptor alpha)
- PDPK1 (3-phosphoinositide dependent protein kinase 1)
- PIK3CG (phosphatidylinositol-4,5-bisphosphate 3-kinase catalytic subunit gamma)
- PLAT (plasminogen activator, tissue type)
- POMC (proopiomelanocortin)
- PON1 (paraoxonase 1)
- PPARG (peroxisome proliferator activated receptor gamma)
- PPP1R1A (protein phosphatase 1 regulatory inhibitor subunit 1A)
- PRKAR2B (protein kinase cAMP-dependent type II regulatory subunit beta)
- MAP2K7 (mitogen-activated protein kinase kinase 7)
- PRL (prolactin)
- PTH (parathyroid hormone)
- PTGS1 (prostaglandin-endoperoxide synthase 1)
- PTGS2 (prostaglandin-endoperoxide synthase 2)
- RAC1 (Rac family small GTPase 1)
- RBP4 (retinol binding protein 4)
- REN (renin)
- CCL2 (C-C motif chemokine ligand 2)
- SLC9A1 (solute carrier family 9 member A1)
- SOD1 (superoxide dismutase 1)
- SOD2 (superoxide dismutase 2)
- SOD3 (superoxide dismutase 3)
- SOX4 (SRY-box transcription factor 4)
- TLR2 (toll like receptor 2)
- TNF (tumor necrosis factor)
- TNFRSF1A (TNF receptor superfamily member 1A)
- TNNT2 (troponin T2, cardiac type)
- UCP1 (uncoupling protein 1)
- VEGFA (vascular endothelial growth factor A)
- VWF (von Willebrand factor)
- XDH (xanthine dehydrogenase)
- NRIP1 (nuclear receptor interacting protein 1)
- ADIPOQ (adiponectin, C1Q and collagen domain containing)
- HAND2 (heart and neural crest derivatives expressed 2)
- ROCK2 (Rho associated coiled-coil containing protein kinase 2)
- GDF15 (growth differentiation factor 15)
- FBLN5 (fibulin 5)
- PPARGC1A (PPARG coactivator 1 alpha)
- DSTN (destrin, actin depolymerizing factor)
- SIRT1 (sirtuin 1)
- BAMBI (BMP and activin membrane bound inhibitor)
- NOX1 (NADPH oxidase 1)
- NOX4 (NADPH oxidase 4)
- GHRL (ghrelin and obestatin prepropeptide)
- RETN (resistin)
- TBX20 (T-box transcription factor 20)
- ELOVL6 (ELOVL fatty acid elongase 6)
- FIP1L1 (factor interacting with PAPOLA and CPSF1)
- KAT8 (lysine acetyltransferase 8)
- UCN2 (urocortin 2)

Score 0.1 to 0.3 (3):
- SCD (stearoyl-CoA desaturase)
- TP53 (tumor protein p53)
- TUBB (tubulin beta class I)

Score below 0.1, mostly text-mined (6):
ADRB2, CCR7, CCL21, TFAM, PRDX3, MIR127

UMLS: C1959583
